# U2 snRNP (GO:0005686)

Organism: Caenorhabditis elegans
Source: WormEnrichr library GO Cellular Component AutoRIF Predicted zscore
Set type: genes predicted for the term from their co-expression with genes already linked to it

Genes (200):
acin-1, act-2, aly-1, aly-3, apc-11, ari-1.2, asd-1, attf-2, B0285.3, baf-1, bcl-7, bet-2, bir-1, bra-2, bub-3, bud-31, C01G6.3, C02B10.4, C02F5.13, C06E1.1, C16C10.4, C25A1.1, C35E7.5, C36B1.14, C39B5.2,
C41D11.9, C47E8.4, ccdc-55, ccep-97, cdc-5L, cdk-4, cdl-1, cec-4, cec-5, cec-8, ced-9, ceh-21, ceh-39, chaf-1, chdp-1, cir-1, citk-1, cks-1, cpf-2, cpg-8, cpsf-4, crn-1, csc-1, csn-6, cyb-1,
cyk-4, cyn-11, D1046.18, die-1, dnj-23, dpff-1, dpy-30, dscc-1, E02D9.1, eak-7, EEED8.15, eelo-1, efl-1, elb-1, eme-1, erh-2, F10E9.3, F12E12.1, F13A7.14, F22B5.10, F25H2.4, F33H2.3, F36D3.1, F49C12.11, F53H1.4,
F54D5.5, flh-3, fndc-1, gfl-1, gtf-2F2, ham-3, hcp-6, hel-1, his-72, hlh-2, hmg-4, hpl-2, hrpa-1, hrpf-2, hrpr-1, htz-1, inx-2, inx-3, jhdm-1, K03H1.7, K04G7.1, K05C4.7, K12H6.6, kbp-2, kbp-3,
kle-2, let-418, lido-9, lin-37, lin-53, lin-54, lin-65, lmp-1, lsm-1, lsm-4, M02D8.3, mag-1, mcm-10, mcm-7, mdf-2, mdt-19, mig-14, mis-12, mog-3, mrg-1, npp-18, nrd-1, nrde-3, pabp-2, par-2,
pbrm-1, pcmd-1, pcn-1, penr-1, pig-1, pkhm-2, pmlr-1, pola-1, pri-1, psf-3, R05H5.3, R11.4, ran-1, rbm-22, rbx-1, repo-1, rfc-3, rif-1.1, rnp-2, rnp-4, rnp-6, rnp-7, rpa-2, rpb-10, rpb-6,
rpb-7, rsp-2, rsp-3, rsp-4, rsp-6, rsp-8, rtfo-1, sas-6, set-1, sex-1, sftb-2, sftb-6, ska-1, skp-1, skr-14, smo-1, snfc-5, snr-2, snr-3, snr-4, snr-5, snr-6, snrp-3, snu-13, sut-6,
swan-1, swsn-4, swsn-6, swsn-7, T05H10.4, T05H4.11, T07F10.3, T18D3.1, T19H12.2, T23F2.5, tba-1, tipn-1, top-1, tost-1, ttb-1, ubc-18, ubc-3, unc-37, ung-1, wac-1.2, Y69A2AR.28, Y92H12BR.2, zen-4, ZK1053.4, ztf-29
